Organism: Mus musculus
Source: miEAA, GO Annotations indirect mature

microRNAs (17):
mmu-miR-1843a-3p, mmu-miR-466a-5p, mmu-miR-466p-5p, mmu-miR-362-3p, mmu-miR-466e-5p, mmu-miR-466i-5p, mmu-miR-680, mmu-miR-329-3p, mmu-miR-717, mmu-miR-181a-5p, mmu-miR-804, mmu-miR-466d-5p, mmu-miR-3089-3p, mmu-miR-466l-5p, mmu-miR-466k, mmu-miR-1187, mmu-miR-3097-3p

microRNA set: sialic acid transport (GO:0015739)
